Organism: Mus musculus
Source: miEAA, GO Annotations indirect mature

microRNAs (20):
mmu-let-7b-5p mmu-miR-1192 mmu-miR-124-5p mmu-miR-1264-3p mmu-miR-1298-5p mmu-miR-138-5p mmu-miR-143-3p mmu-miR-15a-5p mmu-miR-1955-3p mmu-miR-203-3p mmu-miR-340-5p mmu-miR-344d-3p mmu-miR-344e-3p mmu-miR-3572-3p mmu-miR-410-3p mmu-miR-495-3p mmu-miR-664-3p mmu-miR-742-3p mmu-miR-7b-5p mmu-miR-9-5p

microRNA set: histone deacetylase regulator activity (GO:0035033)
